# visceral heterotaxy 10

Organism: Homo sapiens
Source: Rat Genome Database disease ontology annotations
Evidence codes: IAGP association of genotype and phenotype

A visceral heterotaxy that is characterized by a failure to generate normal left-right visceral asymmetry during embryogenesis, which can result in heterotaxy syndrome or situs inversus totalis and that has material basis in homozygous mutation in the CFAP52 gene on chromosome 17p13.

Genes annotated directly (1):
- CFAP52 (cilia and flagella associated protein 52): IAGP from ClinVar; IAGP from OMIM; IAGP from ClinVar PMID:25741868; 1 more

Identifier: DOID:0051024
Synonyms: autosomal visceral heterotaxy 10 with male infertility; HTX10; Visceral Heterotaxy 10, Autosomal
Parent terms: is a autosomal recessive disease; is a male infertility; is a Visceroatrial Heterotaxy, Autosomal Recessive
